Set: sarcomere
Species: Homo sapiens
Database: Harmonizome dataset COMPARTMENTS Text-mining Protein Localization Evidence Scores
Description: The repeating unit of a myofibril in a muscle cell, composed of an array of overlapping thick and thin filaments between two adjacent Z discs. (Gene Ontology, GO_0030017)
Set type: cellular component
Association: protein-cellular component associations from automated text-mining of biomedical literature
Measurement: association by text-mining

Genes (314):
TTN, TNNT2, TNNI3, TPM1, NEB, MYBPC3, MYOM2, MYOT, OBSCN, LDB3, MB, MYBPC2, MYH6, MYH7, CSRP3, FLNC, CAPN3, MYOZ1, MYPN, ACTN2, MYOZ2, TCAP, DMD, MYL2, MYL3,
VCL, TNNI1, NEBL, MYOM1, DNAH8, CRYAB, ANKRD2, ANKRD1, FABP3, NPPB, TPM2, PDLIM3, PRKAG2, TPM3, BAG3, TRIM63, ACTC1, GATA4, SYNM, CAST, CASQ2, FHL2, MYBPC1, GSN, CKM,
NPPA, CASQ1, MYOD1, UNC45B, CTNS, RYR1, DES, ANK1, TMOD4, PYGB, PYGL, PYGM, TNNT3, PLN, CRP, HSPB2, FN1, ACTA1, SMYD1, DYSF, MYOG, MYL12A, TRIM32, TRIM55, CALM3,
CALM2, CALM1, CFL2, PNMA2, CMYA5, PALLD, FBXO32, GJA1, TMOD1, MEF2C, S100A1, OBSL1, CAV3, TNNI2, MYOZ3, NRAP, RBM20, DNM2, RBM24, MYOM3, CAPN2, MGAM, MEF2A, MYL1, MYLK,
GFAP, SRF, TRIM54, CAVIN4, TBX5, CAPZB, FHL1, TNNT1, ENO3, PKLR, MYBPH, PDE5A, FHOD3, PVALB, RYR2, CACNA1S, MSTN, PKM, PARVB, LCN2, QDPR, ITGA2B, ANKRD23, SELENON, EDN1,
NCKIPSD, JPH2, ACTG1, PIK3C2A, CAPZA3, ALB, STAC3, TRDN, SIMC1, TCEA3, CCDC9B, BAG1, MYOCD, MIR22, CAPZA2, MYEF2, MMP10, NEXN, CTAG2, MYH3, MEF2D, IKZF3, PAPPA, MESP1, GDF15,
FBXL22, ATP2A2, LRTM1, FKTN, GOT2, SMYD5, SYNPO2, CALR3, BAG2, SPTB, DMPK, TMBIM4, SMYD4, PDLIM5, MYL5, LMNA, YIPF1, MYL6B, BBOX1, PFKM, LRRC39, CTSS, SRI, TCF15, SMYD2,
ZYX, SGCD, RCAN1, NBR1, CST3, ILK, CALD1, CA3, KCTD6, LMOD3, SRC, MYH1, LGALS3, CAMK2D, LIMS2, RDH11, MYH2, LIMS3, XIRP1, LRRC10, IGFN1, TNNC1, MLC1, BMP10, AK1,
FRG1, PRKD1, FKRP, IGF1, SORBS2, XIRP2, RIPK4, INMT, HAND2, FBP1, CDH2, ZFPM1, CSN1S1, CKMT2, DAG1, INS, TPM4, ATP12A, AHNAK2, ATP4A, ADM, NEURL1, TXLNB, CAND2, MMP2,
ANK2, LAMP2, GATA6, CNBP, C1QTNF3, MYH8, FLNA, FEN1, SLC8A1, ALPK3, ACE, BCO2, GNE, TRIM72, RCAN3, PGAM2, AHNAK, NEURL2, HES3, LMCD1, TYRO3, AKT1, GPX5, FTL, HSPB7,
DHX40, FTH1, ACHE, GPX4, MTM1, GMEB1, FMN1, ELP1, GPX1, ENHO, USP13, BPGM, PGAM1, VPREB1, YIPF2, MYO1H, MYF5, TAFAZZIN, HSP90AA1, ITGB1, CASP3, PURB, PXN, TBL3, CAMK2G,
RNF25, C16orf82, CSNK1A1, BIN1, ACTN1, EMD, ANXA6, KCNE5, PDHX, BCHE, JMJD6, HSPB3, PKNOX1, LCN8, CCR10, PAX7, CTSL, DST, SCN4A, MEX3D, ANK3, CKMT1B, CS, ISL1, HS3ST1,
UBE2V2, CKB, FKBP1B, ACP3, CA2, PDE4A, CD40LG, SHC2, SHOC2, CAMK2B, CAT, GLB1, FANCB, MTOR
